Organism: Mus musculus (genes given as human orthologs)
Source: Harmonizome dataset MPO Gene-Phenotype Associations
Set type: phenotype
Association: gene-phenotype associations from phenotyping studies of knockout mice
Measurement: association by various assays depending on phenotype

Genes (260):
ACADL, ACE, ACSL4, ADAMTS1, ADCY3, ADCYAP1, ADRA1B, AGTPBP1, AHR, AKAP1, AKR1C3, AKT1, ALDH2, ALKBH1, ALKBH5, ALPG, AMBP, APLNR, AR, ARID4A, ARSB, ASPH, ASTL, ATAT1, ATP2A2,
ATP7A, ATP8B3, ATXN2, AURKC, B3GNT5, B4GALT1, BAZ1B, BCL2L1, BMP15, BMP2, BMP4, BUB1, CABLES1, CAMK4, CASK, CBS, CCNB2, CCS, CD320, CD59, CD9, CDC14B, CDH23, CELF1, CFTR,
CHRNA7, CHST10, CHST15, CLIC4, CLN8, COL1A1, CSF1, CSF2, CTNNB1, CUL4A, CXCL14, DLK1, DLL3, DMD, DNAH11, DSE, EDARADD, EFEMP1, EIF2AK4, EIF2S2, EIF4H, EPHA4, ESR2, ETNK2, F10,
FANCA, FANCC, FKBP4, FOXN1, FREM2, FSHR, FST, FUS, FZD1, GABRA1, GABRD, GBA2, GCGR, GDF5, GHR, GHRH, GJA1, GMCL1, GPD2, GPR3, GPRC6A, GRHL2, GSTA4, HBZ, HELQ,
HEXA, HOOK1, HOXA10, HOXA11, HSF2, IFNG, IGF2R, IGFALS, IL11RA, INKA1, INSL5, INSL6, IRS4, KCNMA1, KHDC3L, KHDRBS3, KIT, KITLG, KPNA1, LAMP2, LBH, LIN28A, LIPC, LPAR3, LRPAP1,
MAGEL2, MAK, MAP3K2, MARK2, MBD2, MDC1, MEP1A, MEP1B, MFGE8, MGRN1, MITF, MMP12, MMP9, MOS, MPP1, MRC1, MTF2, MYC, NCOA2, NCOA3, NCOA6, NDUFS6, NFATC3, NFKB2, NHERF1,
NHLH2, NKD1, NKD2, NOS2, NOS3, NPEPPS, NPM2, NPR2, NR1D1, NR2F2, NRG2, NSUN7, NXF2, OCA2, OPRM1, OTX2, OXTR, P2RX1, PA2G4, PAH, PANK2, PARP1, PCSK4, PDE4D, PER1,
PER2, PEX7, PIN1, PLA2G3, PLA2G4A, PLAG1, POMGNT1, PPP5C, PTGER2, PTGS2, PTPN11, PTPRS, PTTG1, PTX3, RAD21L1, RAD23B, RAD51C, RAMP2, RAP1B, RNF141, RNF168, RNF8, ROPN1, S1PR2, S1PR3,
SAFB, SELENOP, SERPINC1, SFRP4, SHH, SLC13A1, SLC2A3, SLC2A8, SLC35C1, SLX4, SMAD5, SMAD7, SMARCAD1, SNAI2, SOD1, SOX8, SPINK2, SPRED2, SRD5A1, STRBP, STX2, SULF2, SULT1E1, SYCP2, SYCP3,
TAF7L, TBXT, TCL1A, TEKT4, TERC, TERT, TET1, THBS1, THRA, TIMP1, TIPARP, TNP1, TNP2, TNS1, TOP3B, TP53BP1, TPST1, TRAF4, TRIM28, TRIM32, TSIX, TSN, TTLL5, UBE2Q1, UBE3A,
USP2, VEGFA, WIPF3, WNT6, WWTR1, XRCC5, XRCC6, YWHAE, ZFP42, ZP1

Gene list: decreased litter size
fewer live born pups in a litter compared to average (Mammalian Phenotype Ontology, MP_0001935)
Link: http://www.informatics.jax.org/searches/Phat.cgi?id=MP:0001935
